# CMP-keto-3-deoxy-D-manno-octulosonic acid biosynthetic process

Organism: Arabidopsis thaliana
Source: Gene Ontology annotations
Aspect: biological process
Evidence codes: IBA biological aspect of ancestor; IDA direct assay; IEA electronic annotation

The chemical reactions and pathways resulting in the formation of CMP-keto-3-deoxy-D-manno-octulosonic acid, a substance composed of the acidic sugar 3-deoxy-D-manno-octulosonic acid in glycosidic linkage with cytidine monophosphate.

Genes annotated directly (1):
- CKS (Nucleotide-diphospho-sugar transferases superfamily protein): acts upstream of or within, IDA PMID:21893514 | involved in, IBA; IEA

Identifier: GO:0033468
Synonyms: CMP-KDO biosynthesis; CMP-KDO biosynthetic process; CMP-keto-3-deoxy-D-manno-octulosonic acid anabolism; CMP-keto-3-deoxy-D-manno-octulosonic acid biosynthesis; CMP-keto-3-deoxy-D-manno-octulosonic acid formation; CMP-keto-3-deoxy-D-manno-octulosonic acid synthesis
Parent terms: is a nucleotide-sugar biosynthetic process
